neurofilament cytoskeleton organization
Drosophila melanogaster, Gene Ontology annotations

A process that is carried out at the cellular level which results in the assembly, arrangement of constituent parts, or disassembly of cytoskeletal structures comprising neurofilaments and their associated proteins.

Identifier: GO:0060052
Synonyms: neurofilament cytoskeleton organisation
Parent terms: is a intermediate filament cytoskeleton organization
Aspect: biological process
Evidence codes: IMP mutant phenotype

Genes annotated directly (1):
- futsch (futsch): involved in, IMP PMID:15772149
